peroxisome proliferator activated receptor signaling pathway
Mus musculus, miEAA, miRPathDB GO Biological process mature

microRNAs (12):
- mmu-miR-135a-5p
- mmu-miR-135b-5p
- mmu-miR-23a-3p
- mmu-miR-23b-3p
- mmu-miR-34a-5p
- mmu-miR-34c-5p
- mmu-miR-449a-5p
- mmu-miR-449b
- mmu-miR-449c-5p
- mmu-miR-511-5p
- mmu-miR-532-5p
- mmu-miR-582-5p
